Organism: Saccharomyces cerevisiae S288C
Source: Saccharomyces Genome Database phenotype annotations

Genes whose perturbation gives this phenotype (6):
- PHO4 (phosphate-sensing transcription factor PHO4): null, classical genetics, low phosphate (0.1 mM) PMID:20688911
- PHO84 (phosphate transporter PHO84): null, classical genetics, low phosphate (0.1 mM) PMID:20688911
- PHO87 (SPX domain-containing inorganic phosphate transporter): null, classical genetics PMID:15194704
- PHO90 (SPX domain-containing inorganic phosphate transporter): null, classical genetics PMID:15194704
- PHO91 (Pho91p): null, classical genetics PMID:15194704
- SMN1 (Smn1p): null, classical genetics PMID:15194704

Phenotype: resistance to chemicals: increased (disodium selenite)
Parent terms: is a resistance to chemicals: increased
